Organism: Bos taurus
Source: Gene Ontology annotations
Aspect: molecular function
Evidence codes: IBA biological aspect of ancestor; IEA electronic annotation

Genes annotated directly (2):
- AFM (afamin): enables, IEA; IBA
- TTPA (alpha tocopherol transfer protein): enables, IBA

GO term: vitamin E binding
Binding to a vitamin E, tocopherol, which includes a series of eight structurally similar compounds. Alpha-tocopherol is the most active form in humans and is a powerful biological antioxidant.
Identifier: GO:0008431
Synonyms: tocopherol binding
Parent terms: is a vitamin binding; is a heterocyclic compound binding
